Organism: Homo sapiens
Source: Enrichr library Metabolomics Workbench Metabolites 2022
Set type: enzymes and proteins linked to a metabolite
Resource: https://www.metabolomicsworkbench.org/

Genes (21):
- PKM (pyruvate kinase M1/2)
- PKLR (pyruvate kinase L/R)
- ME2 (malic enzyme 2)
- ME1 (malic enzyme 1)
- PDHB (pyruvate dehydrogenase E1 subunit beta)
- LDHA (lactate dehydrogenase A)
- PDHA1 (pyruvate dehydrogenase E1 subunit alpha 1)
- NPL (N-acetylneuraminate pyruvate lyase)
- SDS (serine dehydratase)
- PC (pyruvate carboxylase)
- DLD (dihydrolipoamide dehydrogenase)
- AGXT2 (alanine--glyoxylate aminotransferase 2)
- MPST (mercaptopyruvate sulfurtransferase)
- GPT2 (glutamic--pyruvic transaminase 2)
- GPT (glutamic--pyruvic transaminase)
- CTH (cystathionine gamma-lyase)
- LDHB (lactate dehydrogenase B)
- LDHD (lactate dehydrogenase D)
- LDHAL6A (lactate dehydrogenase A like 6A)
- TST (thiosulfate sulfurtransferase)
- DLAT (dihydrolipoamide S-acetyltransferase)

Gene set: Pyruvic Acid
